fenoprofen pharmacodynamics pathway
Homo sapiens, Rat Genome Database Pathway Ontology annotations

The pathway of fenoprofen-target interaction and of the biochemical or physiological responses to drug. The drug is used in the treatment of rheumatoid arthritis and mild pain.  Genetic variations can cause differences in the response of the organism to the drug.

Identifier: PW:0002280
Parent terms: is a fenoprofen drug pathway
Evidence codes: EXP inferred from experiment

Genes annotated directly: EXP from SMPDB (29):
- ALOX5 (arachidonate 5-lipoxygenase)
- PTGES (prostaglandin E synthase)
- ALOX12 (arachidonate 12-lipoxygenase, 12S type)
- CYP2C8 (cytochrome P450 family 2 subfamily C member 8)
- CYP4A11 (cytochrome P450 family 4 subfamily A member 11)
- PTGS1 (prostaglandin-endoperoxide synthase 1)
- ALOX12B (arachidonate 12-lipoxygenase, 12R type)
- PTGDS (prostaglandin D2 synthase)
- CYP2J2 (cytochrome P450 family 2 subfamily J member 2)
- CYP2B6 (cytochrome P450 family 2 subfamily B member 6)
- GPX1 (glutathione peroxidase 1)
- CBR1 (carbonyl reductase 1)
- GGT1 (gamma-glutamyltransferase 1)
- LTC4S (leukotriene C4 synthase)
- CYP2U1 (cytochrome P450 family 2 subfamily U member 1)
- CYP4F3 (cytochrome P450 family 4 subfamily F member 3)
- ALOX15 (arachidonate 15-lipoxygenase)
- PRXL2B (peroxiredoxin like 2B)
- PTGIS (prostaglandin I2 synthase)
- CYP2E1 (cytochrome P450 family 2 subfamily E member 1)
- PTGS2 (prostaglandin-endoperoxide synthase 2)
- TBXAS1 (thromboxane A synthase 1)
- LTA4H (leukotriene A4 hydrolase)
- AKR1C3 (aldo-keto reductase family 1 member C3)
- CYP4F8 (cytochrome P450 family 4 subfamily F member 8)
- CYP4F2 (cytochrome P450 family 4 subfamily F member 2)
- EPHX2 (epoxide hydrolase 2)
- PLA2G4B (phospholipase A2 group IVB)
- ALOX15B (arachidonate 15-lipoxygenase type B)
